# long QT syndrome 3

Organism: Saccharomyces cerevisiae S288C
Source: Alliance of Genome Resources disease annotations
Evidence codes: IEA electronic annotation

A long QT syndrome that has material basis in dominant inheritance of mutation in the SCN5A gene on chromosome 3p22.2.

Associated genes (1):
- CCH1 (calcium channel protein CCH1): implicated via orthology, IEA based on SCN5A (Hsa)

Identifier: DOID:0110646
Synonyms: Long QT Syndrome Type 3; LQT3
Parent terms: is a autosomal dominant disease; is a digenic disease; is a long QT syndrome
